# regulation of nervous system development

Organism: Caenorhabditis elegans
Source: Gene Ontology annotations
Aspect: biological process
Evidence codes: IEA electronic annotation

Any process that modulates the frequency, rate or extent of nervous system development, the origin and formation of nervous tissue.

Genes annotated directly (1):
- unc-104 (Kinesin-like protein unc-104): involved in, IEA

Further genes annotated to more specific terms (62):
- aex-5 (Endoprotease aex-5)
- bli-4 (Endoprotease bli-4)
- casy-1 (Calsyntenin C-terminal domain-containing protein;Secreted calsyntenin-1)
- cdk-5 (Cyclin-dependent-like kinase 5)
- cebp-1 (CCAAT/enhancer-binding protein homolog 1)
- clec-38 (C-type lectin domain-containing protein 38)
- clr-1 (Receptor-type tyrosine-protein phosphatase;protein-tyrosine-phosphatase)
- cnd-1 (Neurogenic differentiation factor 1)
- cyy-1 (Cyclin-Y)
- daf-16 (Forkhead box protein O)
- daf-2 (Insulin-like receptor subunit beta;Protein kinase domain-containing protein;receptor protein-tyrosine kinase)
- ddi-1 (Protein DDI1 homolog 1)
- dlk-1 (Mitogen-activated protein kinase kinase kinase dlk-1)
- dma-1 (LRRCT domain-containing protein)
- dpy-23 (AP-2 complex subunit mu)
- efa-6 (Exchange factor for Arf-6)
- egl-21 (Carboxypeptidase E)
- egl-3 (Neuroendocrine convertase 2)
- ets-4 (Transcription factor ets-4)
- fsn-1 (F-box/SPRY domain-containing protein 1)
- glo-4 (X-linked retinitis pigmentosa GTPase regulator homolog)
- gon-1 (A disintegrin and metalloproteinase with thrombospondin motifs gon-1;Peptidase M12B domain-containing protein)
- grdn-1 (Girdin homolog)
- hlh-14 (Helix-loop-helix protein 14)
- hlh-25 (Helix-loop-helix protein 25)
- hlh-26 (Helix-loop-helix protein 26)
- hlh-27 (BHLH domain-containing protein)
- ima-3 (Importin subunit alpha-3)
- kpc-1 (Furin-like protease kpc-1)
- lin-22 (Helix-loop-helix protein lin-22)
- lin-32 (Protein lin-32)
- lin-44 (Abnormal cell lineage protein 44)
- lin-52 (Protein lin-52)
- lin-9 (Protein lin-9)
- mak-2 (MAP kinase-activated protein kinase mak-2)
- mek-1 (Dual specificity mitogen-activated protein kinase kinase mek-1)
- mkk-4 (MAP kinase kinase mkk-4)
- mlk-1 (Mitogen-activated protein kinase kinase kinase mlk-1)
- mls-2 (Homeobox protein mls-2)
- mnr-1 (Menorin)
- nfm-1 (FERM domain-containing protein)
- ngn-1 (Helix-loop-helix protein ngn-1)
- odr-1 (guanylate cyclase)
- plx-2 (Plexin-2)
- pmk-3 (Mitogen-activated protein kinase pmk-3;mitogen-activated protein kinase)
- png-1 (Peptide-N(4)-(N-acetyl-beta-glucosaminyl)asparagine amidase)
- ppm-2 (putative protein phosphatase 2C T23F11.1)
- rba-1 (putative histone-binding protein rba-1)
- ref-1 (Regulator of fusion ref-1)
- rig-6 (Contactin rig-6)
- rpm-1 (E3 ubiquitin-protein ligase rpm-1)
- slt-1 (Slit homolog 1 protein)
- tub-1 (Tubby protein homolog 1)
- unc-116 (Kinesin heavy chain)
- unc-119 (Protein unc-119)
- unc-40 (Netrin receptor unc-40)
- unc-5 (Netrin receptor unc-5)
- unc-53 (Adapter protein unc-53;Calponin-homology (CH) domain-containing protein)
- unc-6 (Netrin unc-6)
- vab-3 (Paired box protein 6 homolog)
- vhp-1 (Tyrosine-protein phosphatase vhp-1;protein-tyrosine-phosphatase)
- zag-1 (Zinc finger E-box-binding homeobox protein zag-1)

Identifier: GO:0051960
Parent terms: is a regulation of multicellular organismal development
Regulates: regulates nervous system development
Child terms with annotated genes: regulation of neurogenesis (49); negative regulation of nervous system development (17); positive regulation of nervous system development (38)
